Organism: Mus musculus
Source: Gene Ontology annotations
Aspect: biological process
Evidence codes: IBA biological aspect of ancestor; IEA electronic annotation; ISO sequence orthology; ISS sequence or structural similarity

Genes annotated directly (1):
- Rpe65 (retinal pigment epithelium 65): involved in, ISS; IBA; IEA; ISO

GO term: zeaxanthin biosynthetic process
The chemical reactions and pathways resulting in the formation of zeaxanthin.
Identifier: GO:1901827
Synonyms: zeaxanthin anabolism; zeaxanthin biosynthesis; zeaxanthin formation; zeaxanthin synthesis
Parent terms: is a xanthophyll biosynthetic process
